Tumor necrosis factor receptor superfamily complex
Homo sapiens, Enrichr library Jensen COMPARTMENTS

Set type: proteins located in a subcellular compartment
Resource: http://compartments.jensenlab.org/

Genes (164):
CXCR6, RTN4R, MAP3K4, BDNF, NTF4, TRAF6, RC3H1, TNFRSF10A, TNFRSF14, TNFRSF12A, TNFRSF1A, MEFV, IFNL2, MAP4K4, TRAF1, ACKR1, IL4, TNFRSF10C, IL10, DNAJC15, CFLAR, RELB, KIR2DL3, TNFRSF1B, MAP3K1,
IL6, BEX3, CASP3, IL21R, FADD, TNFSF4, NGF, TNFSF14, CCL2, CD40, CD27, IL18, GPM6A, IFITM2, IL13, TEP1, TNFRSF13C, BAX, DAPP1, ZNF667-AS1, IL31, LTA, CD40LG, TRAF5, SLC50A1,
TNFRSF25, IFNGR2, IL11, FGL2, CCL4L1, TNFAIP1, CCL4L2, DCXR, BIRC2, TRADD, BTLA, TNFSF12, TNFSF9, TNFRSF10D, FASLG, KREMEN1, CSF1, CCL22, TRAF2, TNFRSF17, CHAC1, TRAPPC9, CTLA4, STK10, GLMN,
CCL4, FAS, IFNG, TNFSF13B, NFKBIL1, FAM3B, EFCAB5, IFNW1, BAG4, TANK, TNFRSF4, MVK, FOXP3, PIP4K2B, TM4SF4, GLIPR1, PVT1, CTSW, CD70, TNFSF8, TNFRSF11B, NSMAF, TNFRSF13B, TNFSF10, TNFRSF9,
TNFRSF10B, DKK4, CASP8, MAPK8, FGF22, THBS3, TNF, EDAR, TNFSF18, AMN, TEC, ALDH1L1, TNFSF13, NTRK3, CDC37, CAMLG, CRP, GPNMB, IL1B, ICAM1, TNFRSF11A, NGFR, TNFSF11, TNFSF15, NTRK1,
CXCL2, TNFRSF21, IFNK, GZMH, MINDY3, NFATC2IP, JUN, CCR1, KLRB1, TNFRSF18, ULBP2, LTBR, RELT, CCL5, IL4R, TNFRSF19, CD276, TRAF4, LITAF, CD4, RPRM, TRAF3, IL15, IL2, CACNA2D2,
NTRK2, TNFRSF8, PCDHGA3, KCTD9, CCL17, ACP5, TNFRSF6B, TNFAIP3, CD8A, CD160, CACNB4, NKIRAS2, ERAP1, SEZ6L2
